# GOBP_POST_CHAPERONIN_TUBULIN_FOLDING_PATHWAY

Organism: Mus musculus
Source: MSigDB 2026.2.Mm, GO biological process

post-chaperonin tubulin folding pathway

Members (6):
- Tbce (tubulin-specific chaperone E)
- Tbca (tubulin cofactor A)
- Tbcb (tubulin folding cofactor B)
- Tbcel (tubulin folding cofactor E-like)
- Tbcc (tubulin-specific chaperone C)
- Tbcd (tubulin-specific chaperone d)

Exact source: GO:0007023
